Organism: Homo sapiens
Source: Enrichr library Jensen DISEASES Experimental 2025
Set type: genes associated with a disease
Resource: http://diseases.jensenlab.org/

Genes (852):
MXRA8, IL18R1, FRMD4B, LRRC4B, CFAP20, ESRRA, TRAPPC10, PRM2, R3HDML, BRAP, SMAD7, PHETA1, MCCD1, PLA2G2A, ZCCHC24, NDFIP1, SLC12A4, NKD1, ELMO1, UBE2E3, CALHM6, TEX48, IFIH1, ZPBP2, RNF212,
PHYKPL, NLRP7, RPS6KA4, INPP5E, MICB, PNKD, GAK, B3GALT6, INPP5D, CCNY, ORMDL3, UQCC1, MRPL4, CD2BP2, ZSWIM1, TNFSF18, AIRE, TRMT112, FCRL1, MMEL1, SLC25A28, DNMT3L, IQGAP1, EIF6, CD226,
PUSL1, AMIGO3, IL19, WDFY4, CNN2, PLA1A, F12, DEAF1, IRF5, IL21, TM2D1, KIR2DL4, CTSS, CD80, TSBP1, PDE4A, HORMAD1, ARFRP1, WDR18, COX5A, SMAD3, ICAM4, CDH1, LIME1, SLC39A8,
SRP54, N4BP3, CCR7, AUH, SMARCE1, L1CAM, ANP32B, SYT8, CNRIP1, BSN, ANKMY1, PHLDB1, ENTR1, SLC38A10, REL, TMEM109, PRDX5, FASLG, DAW1, ZNF300, SMURF1, CCHCR1, LIPA, EMC10, PSMB10,
KRT24, CCR6, GSDMB, TCF19, SLC34A1, OSMR, TTPAL, LRRC3C, IL36R, EDEM2, PKIG, NAPSA, RENBP, TMPRSS3, CDX1, FBXO48, ITLN1, RUFY4, TAGAP, PRKD2, DYRK3, PLCL1, CCR3, CD5, CTSD,
AMZ1, GNA12, CHP1, TRMO, BOLL, STRN4, HOXA10, ZNF335, SNN, CARD9, BAZ1A, CTSK, HLA-DRB5, TAP1, EZR, DUS2, TNP2, GPBAR1, PARK7, MXD3, HOXA4, NDUFAF8, CEBPA, MAX, CBLL1,
SLC9A4, HMGXB4, ZNF764, HES5, HNF4A, GRB7, GRK6, FBXL15, PRKCQ, EHMT2, IL33R, CFB, RSPH3, LTBR, KIR3DL1, PITX1, BTNL2, DGKD, IL5, AAGAB, COL11A2, STAT4, STARD5, PSD, BBS12,
MPI, ALG12, CAPSL, PRDM1, AURKAIP1, PRRT1, HECTD4, SLC12A5, TNFSF8, LBH, DEXI, NR1H2, RAVER1, CREM, SERBP1, PTGIR, MRPL20, HOXA5, UBASH3A, HOXA3, KIR2DL1, NELFE, SDF4, SNAPC4, C6orf15,
SNX20, FOXR1, TRPS1, CDH3, ACAP3, CCL20, MRPL23, TMEM163, TNFRSF14, RICTOR, PRXL2B, DENND1B, ZMIZ1, GNG8, LBHD2, IL1R2, TET2, SLC29A4, GLB1, TRAF3IP2, ARCN1, CEP72, AAMP, ZNF747, PWP2,
BAIAP2, RUNX3, SLC22A5, ELK4, EVX1, LPP, PBX2, SCHIP1, GPR31, PRKCB, PROCR, TMEM25, CYP21A2, WDR88, DTNB, TMEM259, IL2, HHEX, IL12B, SYNGR1, CHP2, IRAK1, ULK3, CFD, AGER,
MLN, SPRY4, ITGB8, NFKB2, LMOD3, MYBPC2, CDHR5, DCLRE1B, CD28, LTA, NHP2, IRF1, LTB, CCR1, PRTN3, OAZ3, PRELID1, AVPR2, TNFSF15, CALM3, RMND5B, MMP24, INTS11, HEMGN, IL18RAP,
TVP23A, TTC36, UBE2L3, C4A, INSL6, POMC, KIF21B, PTPN2, CALHM4, TAB1, THEMIS, VWA1, CCDC88B, JRKL, GLI3, TYK2, R3HDM4, LRRC56, SCYGR7, DOK6, FLI1, CXCR2, NPIPB13, SCT, TRAFD1,
BTRC, XCR1, NEURL2, PMPCA, LCAT, CCDC116, ICAM3, FNDC1, PTPN22, TMEM278, ANKRD65, IL16, FNTB, SLC26A6, SCNN1D, EMSY, TENT4B, CAVIN1, NFIA, NR5A2, FCRL4, STAT5B, YPEL5, TNFAIP2, MED16,
HOXA1, HLA-DPA1, ARID3A, ENSA, RSPH1, LY9, RGL1, ELANE, PSMG2, IKZF1, GMEB2, GLYAT, DACT3, ERRFI1, CALHM5, C1QTNF6, PGAP3, RORC, NANS, SEC16A, LEMD1, SLC37A1, C4B, CDK18, SLC60A2,
FKBP2, LMAN2, NAA10, SLC26A1, REV3L, CXCR5, STAT3, SLC68A1, ATP6V0A1, CFAP161, CATSPER3, CCDC82, CH25H, PLTP, ITLN2, CACNA1S, MMP24OS, HLA-DQB2, TXNDC11, FAP, MECP2, SSTR3, A3GALT2, WBP4, PHTF1,
ERBB2, HLA-DOA, SUFU, GMPPB, ATP6V1G2, IP6K1, INAVA, MIEN1, ZBTB12, FOXO1, UQCRC1, POLR1C, POU2AF1, STAT5A, ZNF771, SACK1C, OIP5, THEM4, CPLX3, CYP1A2, PLEKHG6, HOXA11, ANKRD33B, LEMD2, MRPL51,
CD27, ATXN2, IL4R, NCF2, ACAD10, USP36, RGS1, RTEL1, FDX2, FCAR, CRELD2, UGT3A2, KMT2A, ELF1, ACTR1A, SLC60A1, MST1, NCOA5, DPEP2NB, CTSA, TTLL8, IPMK, DBN1, SPATA25, ATAD3B,
PCBD2, IFNG, RPL3, GPR137, NFATC3, TRAPPC3L, ABCA7, PDGFRB, SLC26A3, ARHGAP4, UCN2, ZFP90, ETS1, KIR3DL2, ATP6V0E1, RIIAD1, CCRL2, SMIM3, TNXB, TMEM80, HOXA13, SLC39A11, NLRP2, TTC34, TNPO3,
LITAF, ZGLP1, C1orf53, FAM177A1, ZBTB46, CD58, IL10, OTUD3, KIF11, UGT3A1, OR5B21, DDX28, PSORS1C2, GCA, PVALEF, CYP1A1, DDX39B, ATF6B, CDC37, PFN3, FAM219B, CISD1, YPEL1, NXPE4, TMEM175,
IRF7, CNTF, LPXN, DPEP2, RFT1, IL7R, HLA-DMA, DVL1, SLC9A3, SOCS1, SEMA6D, PLCL2, MOV10L1, ICAM5, CXCR1, TFF2, TCF4, POLD1, ZNF768, EPS8L2, PHC2, INSL4, CYTH4, PPT2, TRIM71,
THEM5, PNMT, GALC, LGMN, PLA2G2E, ZNF48, SLC7A10, LAMB1, HLA-DMB, BRWD1, HLA-C, GTF3C1, SLC22A4, APOBEC4, VAMP1, PSORS1C1, CDKAL1, ZFP36L1, IDUA, ICOS, SCAMP2, TDRKH, DNMT3A, IQCH, NOD2,
SUCO, CUX2, GOLPH3L, DLD, MGAT5, CSK, LRP3, TTYH3, RMI2, LCOR, UPK2, DAP, TNNI2, AQP12B, BAD, TPPP, SLC11A1, ITGA4, MANBA, DRD4, SLC6A7, COL23A1, ARHGAP31, ARL6IP5, CPTP,
DUSP28, GPR25, SPEF2, APEH, RIN3, CD6, TMC3, LMNTD2, WHR1, NSD1, HLA-DQA2, UBE2J2, AP4B1, AGPAT1, ZBTB40, NKX2-3, HOXA9, NXPE2, HMOX1, NFKBIL1, CLEC16A, GPSM1, FCRL3, DGKQ, LRRC18,
FBXL18, UBE2D1, YDJC, IL1R1, ARPC5, BTG4, ICAM1, EXD1, RAPH1, DCTPP1, TNFRSF1A, HLA-DRA, HLA-DPB1, DPEP3, TMEM132A, REXO2, SAG, MRPL9, GPR35, CCNL2, NEMP2, RTTN, UTS2, NCR1, FCGR2A,
TNFRSF9, IL26, LMAN1L, DXO, JOSD2, SLC2A4RG, TMEM89, CUL2, C2CD4D, ADAD1, ZSWIM3, GPR65, CERKL, CARD11, NFKB1, PPIL2, TREH, RARB, TAPBPL, PRR7, DSE, NUSAP1, HOXA6, RLN2, RTP3,
CATSPERZ, LRRC2, IL17REL, KISS1R, CATIP, MLC1, DNLZ, C1QTNF12, JAK2, IRF8, BCL9L, NXPE1, ASPDH, IRF4, IL12A, GINS3, NEU1, ASCL5, NOTCH4, TTC33, ATG16L1, ZNF688, ICOSLG, SCNN1A, ZFP91,
POLL, MMP9, TMEM9, PIM3, CAMK2A, DPCD, IL21R, KIF1A, NCKIPSD, CSNK2A2, IL2RB, PFKL, TRIM14, SLC19A3, BCL2L15, SERINC3, COL7A1, ACOXL, RIMBP3C, CCR2, FCGR3A, RLN1, PRM1, MAML2, SPIB,
HLA-DQA1, LRRC32, RASSF7, CAMSAP2, FKBPL, GRIN3B, HORMAD2, SFMBT1, SCYGR8, CCR5, PUS10, ADPRH, AHR, SEPTIN1, SLC35D1, PLCH2, PLCG2, PRSS54, PSKH1, HSPA6, PLEK, PSMB8, IDE, IRGM, RNF5,
CTIF, MAPKAPK2, CEP76, GNPDA1, PFKFB4, HOXA7, PANK4, HOXA2, CAPN10, TAP2, DUSP22, IL20, ACTN1, POGLUT1, PHRF1, TNFSF11, CYTH1, SCYGR6, MAGI3, PDGFB, PTPRK, RGS14, ARSI, KCNC3, TNFRSF4,
TMBIM1, FGFRL1, TNNT3, SH2B3, KCNK4, AQP12A, TFF1, PEX13, GBF1, IP6K2, RAD51B, EXOC3L4, ZPBP, HCFC1, IFT46, TNF, IGSF3, STIMATE, NOTCH1, NCAPD2, PFKFB3, ARPC2, STAT1, RAB24, TCAP,
RAC2, TNRC18, TMEM39A, RGS21, TOM1, TBC1D10B, CRTC3, BRD7, ABI1, EGFL8, PLGRKT, TMEM187, ITGAL, FLNC, SLC44A4, MCM5, SLC24A4, TMCO4, BCL2L11, ZGPAT, BRD2, PLCB3, SDF2L1, TNFRSF6B, SNX13,
GSDMA, KPNA7, BACH2, CEP131, CMIP, RPL26L1, GLS, TIMMDC1, SEPHS2, KCP, SLC15A3, CD244, LINGO4, DDX6, PRM3, CUEDC2, KRT222, ADCY7, CIITA, PPIF, STARD3, HNRNPAB, CTRL, STMN3, CD9,
RSBN1, ATG5, POU5F1, CDC42BPB, PSMD3, FYN, CELSR3, PCIF1, ID4, HIPK1, TEPSIN, FCRL2, RCL1, PSMG1, RNF186, PPP1R14B, NAA25, SMG7, ATAD3C, LIF, GPSM3, HLA-DRB1, EXOC2, IL12RB2, CTLA4,
C1orf141, RGS13, OSM, NAB1, GOT1, RNPEPL1, CYLD, CCDC187, PSMB9, LMTK1, ANKRD26, ERGIC1, TAS1R3, LTF, C2, ATP6V1F, IKZF3, SLC9A2, CCR4, GMCL2, APLF, IL23R, LSP1, HLA-DOB, RNF123,
ZNF362, UBLCP1

Gene set: AUTOIMMUNE DISEASE OF GASTROINTESTINAL TRACT
